# 16618758-SuppTable3

Organism: Homo sapiens
Source: Harmonizome dataset GeneSigDB Published Gene Signatures
Set type: PubMedID
Association: gene-PubMedID associations by PubMedID of publication reporting gene signature
Measurement: association by data aggregation

Genes (92):
- ACSL6 (acyl-CoA synthetase long chain family member 6)
- ADCY9 (adenylate cyclase 9)
- ADM (adrenomedullin)
- AKR7A2 (aldo-keto reductase family 7 member A2)
- ANG (angiogenin)
- APEX1 (apurinic/apyrimidinic endodeoxyribonuclease 1)
- APIP (APAF1 interacting protein)
- APPBP2 (amyloid beta precursor protein binding protein 2)
- ARPC3 (actin related protein 2/3 complex subunit 3)
- B2M (beta-2-microglobulin)
- B4GALT6 (beta-1,4-galactosyltransferase 6)
- BCLAF1 (BCL2 associated transcription factor 1)
- BFAR (bifunctional apoptosis regulator)
- BLOC1S6 (biogenesis of lysosomal organelles complex 1 subunit 6)
- CACNA2D1 (calcium voltage-gated channel auxiliary subunit alpha2delta 1)
- CAPRIN2 (caprin family member 2)
- CPEB2 (cytoplasmic polyadenylation element binding protein 2)
- CRKL (CRK like proto-oncogene, adaptor protein)
- DDX42 (DEAD-box helicase 42)
- DFFB (DNA fragmentation factor subunit beta)
- DLEU2 (deleted in lymphocytic leukemia 2)
- DNAJA3 (DnaJ heat shock protein family (Hsp40) member A3)
- DNAJC2 (DnaJ heat shock protein family (Hsp40) member C2)
- EEF1D (eukaryotic translation elongation factor 1 delta)
- EIF4EBP2 (eukaryotic translation initiation factor 4E binding protein 2)
- EPB41L2 (erythrocyte membrane protein band 4.1 like 2)
- ERBIN (erbb2 interacting protein)
- FCGR2B (Fc gamma receptor IIb)
- FSIP1 (fibrous sheath interacting protein 1)
- GBE1 (1,4-alpha-glucan branching enzyme 1)
- GET3 (guided entry of tail-anchored proteins factor 3, ATPase)
- GHR (growth hormone receptor)
- GIMAP4 (GTPase, IMAP family member 4)
- GMPPA (GDP-mannose pyrophosphorylase A)
- GSTM1 (glutathione S-transferase mu 1)
- HERPUD1 (homocysteine inducible ER protein with ubiquitin like domain 1)
- HLA-A (major histocompatibility complex, class I, A)
- HNRNPDL (heterogeneous nuclear ribonucleoprotein D like)
- HSBP1 (heat shock factor binding protein 1)
- IK (IK cytokine)
- ITM2A (integral membrane protein 2A)
- JDP2 (Jun dimerization protein 2)
- KLF6 (KLF transcription factor 6)
- KLHL7 (kelch like family member 7)
- KRIT1 (KRIT1 ankyrin repeat containing)
- LAPTM5 (lysosomal protein transmembrane 5)
- LSM10 (LSM10, U7 small nuclear RNA associated)
- MAP3K5 (mitogen-activated protein kinase kinase kinase 5)
- MARCKSL1 (MARCKS like 1)
- MARK1 (microtubule affinity regulating kinase 1)
- MRPL3 (mitochondrial ribosomal protein L3)
- MRPL49 (mitochondrial ribosomal protein L49)
- MSRA (methionine sulfoxide reductase A)
- NFATC2 (nuclear factor of activated T cells 2)
- NUDT19 (nudix hydrolase 19)
- NUP133 (nucleoporin 133)
- ORC5 (origin recognition complex subunit 5)
- OSBPL11 (oxysterol binding protein like 11)
- P2RX7 (purinergic receptor P2X 7)
- PACSIN2 (protein kinase C and casein kinase substrate in neurons 2)
- PFKFB2 (6-phosphofructo-2-kinase/fructose-2,6-biphosphatase 2)
- PGAP2 (post-GPI attachment to proteins 2)
- PIM1 (Pim-1 proto-oncogene, serine/threonine kinase)
- PKLR (pyruvate kinase L/R)
- PKP4 (plakophilin 4)
- PLCE1 (phospholipase C epsilon 1)
- POT1 (protection of telomeres 1)
- PTGFR (prostaglandin F receptor)
- RAB21 (RAB21, member RAS oncogene family)
- S1PR1 (sphingosine-1-phosphate receptor 1)
- SHMT2 (serine hydroxymethyltransferase 2)
- SHPRH (SNF2 histone linker PHD RING helicase)
- SLC30A9 (solute carrier family 30 member 9)
- SPRY2 (sprouty RTK signaling antagonist 2)
- SPTBN1 (spectrin beta, non-erythrocytic 1)
- SRPK3 (SRSF protein kinase 3)
- SRRM1 (serine and arginine repetitive matrix 1)
- SRXN1 (sulfiredoxin 1)
- ST6GALNAC4 (ST6 N-acetylgalactosaminide alpha-2,6-sialyltransferase 4)
- SUB1 (SUB1 regulator of transcription)
- TAPBP (TAP binding protein)
- TGFBR3 (transforming growth factor beta receptor 3)
- TIMM13 (translocase of inner mitochondrial membrane 13)
- TK2 (thymidine kinase 2)
- TOPORS (TOP1 binding arginine/serine rich protein, E3 ubiquitin ligase)
- TRIM44 (TRIM family member 44)
- TRIP12 (thyroid hormone receptor interactor 12)
- USF2 (upstream transcription factor 2, c-fos interacting)
- WSB2 (WD repeat and SOCS box containing 2)
- YLPM1 (YLP motif containing 1)
- ZC3H10 (zinc finger CCCH-type containing 10)
- ZNF292 (zinc finger protein 292)

Study: PMID:16618758
Link: http://genesigdb.org/genesigdb/signaturedetail.jsp?signatureId=16618758-SuppTable3
